Organism: Caenorhabditis elegans
Source: Alliance of Genome Resources disease annotations
Evidence codes: IEA electronic annotation

Associated genes (1):
- pat-3 (Integrin beta pat-3): implicated via orthology, IEA based on ITGB6 (Hsa)

Disease: amelogenesis imperfecta type 1H
An amelogenesis imperfecta that has material basis in homozygous or compound heterozygous mutation in the integrin beta-6 gene (ITGB6) on chromosome 2q24.
Identifier: DOID:0110064
Synonyms: AI1H; amelogenesis imperfecta type IH; ITGB6-related condition
Parent terms: is a autosomal recessive disease; is a amelogenesis imperfecta
